# PyrR – Pyrimidines iModulon

Organism: Bacillus subtilis 168
Source: iModulonDB, dataset nicolas
Method: independent component analysis of an RNA expression compendium
Expression variance explained: 1.39%

Member genes:
- BSU_misc_RNA_27 (BSU__misc_RNA_27)
- pyrP (BSU_15480): uracil permease [Nucleotide transport and metabolism]
- BSU_misc_RNA_28 (BSU__misc_RNA_28)
- pyrB (BSU_15490): aspartate carbamoyltransferase [Nucleotide transport and metabolism]
- pyrC (BSU_15500): dihydroorotase [Nucleotide transport and metabolism]
- pyrAA (BSU_15510): carbamoyl-phosphate synthetase (glutaminase subunit) [Nucleotide transport and metabolism]
- pyrAB (BSU_15520): carbamoyl-phosphate synthetase (catalytic subunit) [Nucleotide transport and metabolism]
- pyrK (BSU_15530): dihydroorotic acid dehydrogenase (electron transfer subunit) [Energy production and conversion]
- pyrD (BSU_15540): dihydroorotic acid dehydrogenase (catalytic subunit) [Nucleotide transport and metabolism]
- pyrF (BSU_15550): orotidine-5-phosphate decarboxylase [Nucleotide transport and metabolism]
- pyrE (BSU_15560): orotate phosphoribosyltransferase [Nucleotide transport and metabolism]

Regulator: PyrR
Function: Synthesis of pyrimidines
Category: Other Organics
Overlap with the known regulon: precision 100%, recall 79%
